Organism: Homo sapiens
Source: ChEA3 tissue library, lymphatic
Content: genes co-expressed with the factor in samples of this tissue

Co-expressed genes (300):
IGHV3-41, BMPR1AP2, GRAMD4P4, GRAMD4P2, SAMD7, DSCR8, MINDY4, AL162151.3, RP11-379K17.9, BMPR1AP1, PNMA6A, RP11-578O24.2, RP11-30H9.1, SLC6A21P, GPR160, RP11-356M20.1, IGKV1D-12, NIBAN3, CTA-714B7.4, FEV, NAPSA, RP11-810K23.7, KLHL6, RP11-379K17.2, PRDM15,
DQX1, RP11-341D18.5, TMPRSS6, RBMY1D, TSKS, COX7BP1, HOXD12, HNF1B, LHFPL3, MSGN1, CCDC182, GEN1, AL589743.1, H2AB1, ICAM5, RP11-132J14.3, OR4Q1P, DSCR4, CXADRP3, GGT4P, PITX1, HOMER2P1, DRC9, CNTNAP1, IQCF6,
RTL4, AC006987.6, PKN3, AC006987.4, CCR10, HMCN2, SPIB, NAPSB, PHF21B, RUVBL1, MT1H, AP000362.1, RP11-393B14.2, POLD1, AC090945.1, RP11-288C17.1, FEM1AP1, PPP4R4, TMA16, AC016577.1, IGLVIVOR22-1, INPP5J, DGKG, RIMS3, RP11-1134I14.2,
HIVEP3, RRP9, SLC2A5, MAGEA9, POTEM, KRT8P30, RP11-528A10.1, ISL2, AP002414.1, IGHD2-2, RP11-366M4.8, IL4R, KCNK1, MYO7A, RP11-288C17.3, IRF4, KCNC3, DMD, RARRES2P2, TNFRSF13B, ERVV-1, RNF183, FHOD3, TTBK1, CD72,
OR6S1, DUSP5P1, POU2F2, TCL1A, AEN, HMX3, MIR9-1HG, TLR9, CARMIL3, NCBP2, ENDOV, METTL13, ZNF580, SLC25A19, CTAGE16P, YEATS2, ABHD14B, ASPNAT, HLA-DRB9, MCM2, GPATCH4, RP11-554D14.2, LRRC34, MAGEB1, AC069257.6,
IGLJ1, DUX4L9, CARD11, SLC4A5, CLECL1, FEM1AP4, BMPR1A, DUSP13B, BDH1, IL12A, CYCSP10, ANKRD33B, CTD-2331H12.5, POU2AF1, RAB29, GOT2, RFC4, INPP5F, RP11-548K12.2, SYK, DUSP15, ZNF320, AC016700.4, RP13-177J6.3, EVPL,
TRPC5, RPS3AP54, WDR4, NECTIN1, FANCD2, TNP2, GU182357.5, THAP12P7, RCCD1, BATF, ERVV-2, FBXW12, NT5DC2, ELL3, PTPN1, RP11-249C24.12, ABCA7, TARDBPP2, NAT10, GSG1L, RFTN1, NME1, DHRS9, RELL2, MGAT3,
SLC38A5, FBXO41, CAD, CTSLP6, POLR2H, CD37, PFAS, BIK, POLQ, RP11-566K19.5, RP11-554D14.4, RBBP7, AGGF1P1, PIH1D1, CTD-2318O12.1, E2F1, ZNF586, SYMPK, RP11-551L14.7, RP11-533K9.3, P2RY14, MCM3, SMARCA2, FAM156A, GNAO1,
NUP210, DDX11L16, RUMY3, ANKLE1, CCNE1, DTX3, NFATC2IP, TRAF4, TWNK, NPM3, ANP32A, IMPDH2, TAAR8, CDC25A, CCDC51, AGGF1P2, LIG1, CHEK1, POU2AF3, RP11-471N19.1, PAQR4, PGAM1P7, USP4, COMP, SLBP,
EIF2B5, VNN1, FAM218A, RUMY2, ZNF385C, RP11-203P23.2, PIM1, MAGEF1, MRM1, OR52J3, NUP62, C12orf75, CPXM1, MBD3L4, EXOSC7, RP11-638I8.1, HMGB2, SH3BP5, ACTL6A, ZNF444P1, BCS1L, CDCA7, CEND1, RNF121, H2AX,
GABRR3, MRPS25, SQOR, BAX, ZC3H4, RUNX1, DBF4B, RBM17, PTCHD3P2, KCNH3, KCNAB3, DUT, AACSP1, CLEC17A, TASL, RMI2, PSMD3, KLHL14, UQCRH, EXOG, PLAC1, RAD51AP2, GYS1, FBXO46, GRHPR,
SMC1A, SET, TYSND1, ACP3, RP11-22B23.1, TUSC2, IL7, CTD-3193K9.1, U2AF2, DLAT, THOC3, ALDH16A1, GEMIN8, ATP5MC1P4, MAP3K14, ADM5, SIT1, MBD3L1, SOD1P1, WDR6, PAQR6, GRM2, TICAM2, RUMY1, CTSH

Transcription factor: TLX2 (T cell leukemia homeobox 2)
